# Panicle

Organism: Homo sapiens
Source: Enrichr library Jensen TISSUES
Set type: genes or proteins expressed in a tissue or cell type
Resource: http://tissues.jensenlab.org/

Genes (25):
CHM, CHRM2, DEGS1, DNAJC21, EHD1, EIF1, GSE1, GTF2A2, IRGC, NFYB, OPN1LW, POLR1C, PPME1, PRADC1, RAB12, RGPD2, RGS1, RPLP2, SERINC1, SF3B4, SLC35C1, TEF, TUT1, ZCCHC17, ZNF587
